common bile duct
Danio rerio, Alliance of Genome Resources curated wild-type expression

Digestive system duct that collects bile from the hepatic bile duct and the cystic duct.

Identifier: ZFA:0005165
Parent terms: is a digestive system duct; part of hepatic duct
Aspect: zebrafish anatomy

Genes expressed here (3):
- hhex (hematopoietically expressed homeobox): (Larval:Protruding-mouth, RNA in situ) PMID:31697936
- anxa4 (annexin A4): (Larval:Protruding-mouth, RNA in situ) PMID:25176043
- wwtr1 (WW domain containing transcription regulator 1): (Larval:Days 7-13, immunohistochemistry) PMID:32439761; (Larval:Protruding-mouth, immunohistochemistry) PMID:32439761
